Organism: Mus musculus
Source: miEAA, GO Annotations indirect mature

microRNAs (127):
mmu-let-7b-5p, mmu-miR-106a-5p, mmu-miR-106b-5p, mmu-miR-1187, mmu-miR-1192, mmu-miR-122-5p, mmu-miR-124-3p, mmu-miR-129-5p, mmu-miR-1306-5p, mmu-miR-135a-5p, mmu-miR-135b-5p, mmu-miR-136-5p, mmu-miR-138-5p, mmu-miR-146a-5p, mmu-miR-146b-5p, mmu-miR-148a-3p, mmu-miR-148b-3p, mmu-miR-149-5p, mmu-miR-152-3p, mmu-miR-15a-5p, mmu-miR-16-5p, mmu-miR-17-5p, mmu-miR-181a-5p, mmu-miR-181b-5p, mmu-miR-1904,
mmu-miR-1927, mmu-miR-195a-5p, mmu-miR-1969, mmu-miR-19b-3p, mmu-miR-203-3p, mmu-miR-204-5p, mmu-miR-20a-5p, mmu-miR-20b-5p, mmu-miR-210-3p, mmu-miR-223-3p, mmu-miR-23a-3p, mmu-miR-24-3p, mmu-miR-26a-5p, mmu-miR-27a-3p, mmu-miR-27b-3p, mmu-miR-291b-3p, mmu-miR-297a-5p, mmu-miR-29a-3p, mmu-miR-301b-3p, mmu-miR-3065-5p, mmu-miR-3072-3p, mmu-miR-3098-3p, mmu-miR-30a-5p, mmu-miR-30b-3p, mmu-miR-30b-5p,
mmu-miR-30c-5p, mmu-miR-30d-5p, mmu-miR-30e-5p, mmu-miR-3105-3p, mmu-miR-3108-5p, mmu-miR-324-3p, mmu-miR-327, mmu-miR-329-3p, mmu-miR-335-3p, mmu-miR-335-5p, mmu-miR-340-5p, mmu-miR-343, mmu-miR-344d-3p, mmu-miR-344e-3p, mmu-miR-3470a, mmu-miR-3473c, mmu-miR-3473d, mmu-miR-34a-5p, mmu-miR-34b-5p, mmu-miR-362-3p, mmu-miR-362-5p, mmu-miR-369-3p, mmu-miR-374b-5p, mmu-miR-381-3p, mmu-miR-384-3p,
mmu-miR-384-5p, mmu-miR-410-3p, mmu-miR-425-5p, mmu-miR-429-3p, mmu-miR-449a-5p, mmu-miR-466a-5p, mmu-miR-466d-5p, mmu-miR-466e-5p, mmu-miR-466f-3p, mmu-miR-466h-5p, mmu-miR-466i-3p, mmu-miR-466i-5p, mmu-miR-466j, mmu-miR-466k, mmu-miR-466l-5p, mmu-miR-466m-3p, mmu-miR-466m-5p, mmu-miR-466n-5p, mmu-miR-466o-3p, mmu-miR-466p-5p, mmu-miR-466q, mmu-miR-467a-5p, mmu-miR-467f, mmu-miR-484, mmu-miR-495-3p,
mmu-miR-497a-5p, mmu-miR-503-5p, mmu-miR-504-5p, mmu-miR-5101, mmu-miR-511-3p, mmu-miR-532-3p, mmu-miR-539-3p, mmu-miR-541-5p, mmu-miR-543-3p, mmu-miR-582-5p, mmu-miR-592-5p, mmu-miR-599, mmu-miR-669c-3p, mmu-miR-669f-3p, mmu-miR-669m-3p, mmu-miR-669m-5p, mmu-miR-669n, mmu-miR-674-5p, mmu-miR-712-5p, mmu-miR-741-3p, mmu-miR-7578, mmu-miR-758-3p, mmu-miR-7a-5p, mmu-miR-7b-5p, mmu-miR-8103,
mmu-miR-9-5p, mmu-miR-93-5p

microRNA set: response to ischemia (GO:0002931)
